Transcription factor: BAZ2A (bromodomain adjacent to zinc finger domain 2A)
Species: Homo sapiens
Database: ChEA3 tissue library, pancreas
Content: genes co-expressed with the factor in samples of this tissue

Co-expressed genes (300):
ULK1, EP400, RERE, KMT2D, SYNGAP1, POM121, ANKRD52, DVL3, ATN1, ZER1, SETD5, CCDC120, UBR4, ZNF384, SMARCC2, ARHGEF7, PRRC2B, MARK4, ZNF592, SEC16A, SRRM2, CLSTN3, KDM6B, MEF2D, GBF1,
CSNK1D, BRD2, MARCHF9, CRTC2, MED12, MINK1, ZNF609, ZNF316, SNRNP200, RNF44, DOT1L, ARID1A, OTUD5, CDC42BPB, FBRSL1, FOXP4, PHF8, CRTC1, BICRA, SUPT6H, GPR173, KCND1, AHDC1, AP3D1, FAM222B,
SPPL3, KCNH8, GTPBP1, FBRS, MAN2A2, PHC1P1, KCNC3, SRCAP, SIDT2, PI4KA, KDM5C, ADD1, GRIPAP1, PTPN23, DCAF5, PRR36, CTDSP2, ZMYM3, MIDN, CRAMP1, PRR12, DLGAP4, POM121C, SOX13, GPATCH8,
SELENON, CHD4, CIZ1, BCL9, MARK2, USP42, SETD1A, MAP3K12, GOLGA6L5P, SETD1B, NHSL3, ACIN1, CAMSAP3, ASXL1, LDB1, ILF3, TNPO2, TFE3, WASF2, NFRKB, SAFB, MAML1, KMT2B, ZFAND3, SP1,
NOL4L, ECE1, TRPC4AP, TMEM94, MED14, DCAF8, CELSR2, NPEPPS, GGA3, SREBF2, AFDN, DENND4B, TTLL10, CSNK1E, CASTOR3P, ARHGAP32, CNOT3, PCGF2, RIPOR1, MAP4, SPEN, CLCN6, HECTD4, RP11-40A7.2, ZSWIM9,
KDM2A, ZNF827, PHF12, ATXN2L, CNNM3, UBN1, CXorf38, PLCG1, VPS39, ZNF579, PPP2R3B, PHF2, KIAA0319L, NR2C2, STX16, ATP2A2, NYNRIN, MNT, CLSTN1, PI4KAP2, INPPL1, WDTC1, POGZ, BRD4, PHC1,
NAV2, GGT7, GSK3A, RAI1, MAN2B1, MED24, GFRA3, CUL7, RP11-206L10.2, RANBP10, USP20, CBARP, PIK3C2B, IFT140, KATNIP, OGA, NUMB, PPP1R26, MCM3AP, ATXN7L3, POFUT2, ADGRL1, PACS1, TESK1, RP11-384K6.6,
POLR2A, CLASRP, PLBD2, RAB5B, LMTK3, FOXJ2, YTHDC1, GOLGA2P10, SLC35E2B, IER2, TCF7L2, PHF1, MSL1, PLEKHG6, BRSK2, MBD6, USP35, WNK1, ATP11A, RAPGEF1, WHRN, SOX12, DAG1, RP11-274B21.2, CIC,
RP11-274B21.4, HNRNPUL2-BSCL2, AKAP17A, PROSER1, ZNF629, DOCK6, QRICH1, CHERP, TBKBP1, NLGN2, FAM219A, UPF1, PIP5K1A, ACVR1B, ZNF496, ZSWIM8, EBF4, CGN, KDM4B, VSTM2L, ZSWIM6, NBPF12, AKAP8L, MGRN1, KIF13B,
RGL3, GATAD2B, KLC2, STRN4, UBE2H, BRSK1, GIPR, SMG5, TPCN1, EGR1, NAA40, ZFTA, ZNF512B, ADCY6, MOV10, SFXN3, TXNIP, UBE2O, CPSF7, R3HDM2, LMBR1L, STRADA, FNBP4, HCFC1, HNRNPUL1,
BRPF3, LAMB2, MT-ND5, INPP5E, MICAL1, PCGF3, SYVN1, AUTS2, DHX38, NUMBL, FAM193A, TAB1, WSB1, NCKAP5L, CTIF, SNAPC4, LRRC4B, PRKD2, BRD3, ZMIZ1, GRAMD2A, CREBBP, PRKACA, STAT6, ZNF687,
ZNF358, INO80B, TM9SF4, DUSP8P5, KDM3B, LLGL1, NYAP1, PLEKHM1, FAM193B, PPL, TARDBPP2, NRARP, MYO6, ARHGEF5, SF1, PATL1, NUP214, HS3ST4, ABL1, GMEB2, HTT, MAPK13, VANGL2, TAF15, CHKA
